WAY-310944
Homo sapiens, Probes & Drugs

Targets (12):
- ALDH1A1 (aldehyde dehydrogenase 1 family member A1): biochemical pActivity 4.4
- CYP1A2 (cytochrome P450 family 1 subfamily A member 2): biochemical pActivity 4.55
- CYP2C19 (cytochrome P450 family 2 subfamily C member 19): biochemical pActivity 4.4
- DYRK1A (dual specificity tyrosine phosphorylation regulated kinase 1A): biochemical pActivity 5.12
- HPGD (15-hydroxyprostaglandin dehydrogenase): biochemical pActivity 4.55
- HTT (huntingtin): biochemical pActivity 4.45
- IMPA1 (inositol monophosphatase 1): biochemical pActivity 4.8
- KDM4E (lysine demethylase 4E): biochemical pActivity 4.5
- POLB (DNA polymerase beta): biochemical pActivity 4.85
- RORC (RAR related orphan receptor C): biochemical pActivity 4.65
- RXFP1 (relaxin family peptide receptor 1): biochemical pActivity 4.6
- TDP1 (tyrosyl-DNA phosphodiesterase 1): biochemical pActivity 4.1
